Organism: Dictyostelium discoideum
Source: Gene Ontology annotations
Aspect: molecular function
Evidence codes: IEA electronic annotation; ISS sequence or structural similarity

Genes annotated directly (2):
- DDB_G0282239 (N2227-like domain-containing protein): enables, IEA; ISS
- DDB_G0289321 (hypothetical protein): enables, IEA

GO term: carnosine N-methyltransferase activity
Catalysis of the reaction: S-adenosyl-L-methionine + carnosine = S-adenosyl-L-homocysteine + anserine + H+.
Identifier: GO:0030735
Parent terms: is a S-adenosylmethionine-dependent methyltransferase activity
